Organism: Danio rerio
Source: FishEnrichr library GO Biological Process GeneRIF Predicted zscore
Set type: genes predicted for the term from their co-expression with genes already linked to it

Genes (46):
bmp16, myh11a, lpp, cnbpb, apln, hsf4, cav1, creb3l2, pdgfrb, jupa, qki2, col12a1a, cldnk, klf6a, rap1b, col12a1b, clu, srgap2, lum, gna12a, ppp1r14aa, twist3, olig2, mmp2, angptl1a,
fgfr2, rtn4a, zeb1b, cd2ap, sparc, ltbp3, mcc, tmsb4x, jam2a, egr1, hapln1a, aqp3a, mmp14b, col1a1b, hspg2, cyp26b1, cdc42, cavin1b, tp63, mmp14a, mdka

Set: positive regulation of cell division (GO:0051781)
